Organism: Mus musculus
Source: Gene Ontology annotations
Aspect: biological process
Evidence codes: IEA electronic annotation; IMP mutant phenotype; ISO sequence orthology

Genes annotated directly (3):
- Arhgef2 (Rho/Rac guanine nucleotide exchange factor 2): involved in, IMP PMID:28453519; IEA; ISO
- Sox5 (SRY (sex determining region Y)-box 5): involved in, ISO
- Tead3 (TEA domain family member 3): involved in, IEA; ISO

Further genes annotated to more specific terms (3):
Rab10 Dock7 Fgf13

GO term: asymmetric neuroblast division
The process resulting in the physical partitioning and separation of a neuroblast into two daughter cells with different developmental potentials.
Identifier: GO:0055059
Parent terms: is a asymmetric cell division; is a cell fate commitment; is a neuroblast division
Child terms with annotated genes: establishment or maintenance of neuroblast polarity (3)
